microRNA set: CXorf36
Species: Homo sapiens
Database: miEAA, miRTarBase mature

microRNAs (43):
- hsa-miR-4701-5p
- hsa-miR-3202
- hsa-miR-1343-5p
- hsa-miR-3149
- hsa-miR-6870-5p
- hsa-miR-4735-5p
- hsa-miR-6880-5p
- hsa-miR-6890-5p
- hsa-miR-6794-5p
- hsa-miR-3663-5p
- hsa-miR-4533
- hsa-miR-588
- hsa-miR-6131
- hsa-miR-4716-5p
- hsa-miR-4775
- hsa-miR-4794
- hsa-miR-203b-3p
- hsa-miR-606
- hsa-miR-3187-3p
- hsa-miR-4435
- hsa-miR-193b-5p
- hsa-miR-8071
- hsa-miR-7111-5p
- hsa-miR-3190-3p
- hsa-miR-4723-5p
- hsa-miR-590-3p
- hsa-miR-7158-3p
- hsa-miR-4635
- hsa-miR-3165
- hsa-miR-6855-5p
- hsa-miR-4716-3p
- hsa-miR-2392
- hsa-miR-6081
- hsa-miR-197-3p
- hsa-miR-939-5p
- hsa-miR-548s
- hsa-miR-5698
- hsa-miR-4755-3p
- hsa-miR-4781-3p
- hsa-miR-3170
- hsa-miR-664a-5p
- hsa-miR-541-5p
- hsa-miR-3179
